Organism: Gallus gallus
Source: miEAA, miRBase Seed family mature

microRNAs (1):
- gga-miR-140-5p

microRNA set: GUGGUUU
